Compound: brexpiprazole
Species: Homo sapiens
Database: DrugCentral

Targets (24):
- DRD3 (dopamine receptor D3): agonist; pKi 8.959; gpcr
- ADRA1A (adrenoceptor alpha 1A): pKi 8.42; gpcr
- HTR1B (5-hydroxytryptamine receptor 1B): pKi 7.495; gpcr
- ADRA1D (adrenoceptor alpha 1D): antagonist; pKi 8.585; gpcr
- HTR6 (5-hydroxytryptamine receptor 6): pKi 7.237; gpcr
- SLC6A2 (solute carrier family 6 member 2): inhibitor; pIC50 6.857; transporter
- HTR2A (5-hydroxytryptamine receptor 2A): antagonist; mechanism of action; pKi 9.328; gpcr
- HRH1 (histamine receptor H1): antagonist; pKi 7.721; gpcr
- HTR2B (5-hydroxytryptamine receptor 2B): antagonist; pKi 8.721; gpcr
- ADRA1B (adrenoceptor alpha 1B): antagonist; pKi 9.77; gpcr
- DRD1 (dopamine receptor D1): agonist; pKi 6.796; gpcr
- ADRA2C (adrenoceptor alpha 2C): antagonist; pKi 9.229; gpcr
- HTR5A (5-hydroxytryptamine receptor 5A): pKi 6.854; gpcr
- SLC6A4 (solute carrier family 6 member 4): inhibitor; pIC50 7.538; transporter
- HTR2C (5-hydroxytryptamine receptor 2C): pKi 7.469; gpcr
- ADRA2B (adrenoceptor alpha 2B): pKi 7.77; gpcr
- DRD2 (dopamine receptor D2): agonist; mechanism of action; pKi 9.523; gpcr
- DRD4 (dopamine receptor D4): agonist; pKi 8.201; gpcr
- ADRB1 (adrenoceptor beta 1): pKi 7.229; gpcr
- HTR1A (5-hydroxytryptamine receptor 1A): agonist; mechanism of action; pKi 9.921; gpcr
- ADRB2 (adrenoceptor beta 2): pKi 7.174; gpcr
- HTR7 (5-hydroxytryptamine receptor 7): antagonist; pKi 8.432; gpcr
- SLC6A3 (solute carrier family 6 member 3): inhibitor; pIC50 6.025; transporter
- ADRA2A (adrenoceptor alpha 2A): pKi 7.824; gpcr
